Gene set: MHC class I protein binding
Species: Homo sapiens
Database: Harmonizome dataset GO Molecular Function Annotations 2025
Description: Interacting selectively and non-covalently with major histocompatibility complex class I molecules; a set of molecules displayed on cell surfaces that are responsible for lymphocyte recognition and antigen presentation. (Gene Ontology, GO_0042288)
Link: http://amigo.geneontology.org/amigo/term/GO:0042288
Set type: molecular function
Association: gene-molecular function associations from curated gene annotations
Measurement: association by literature curation

Genes (14):
ATP5F1A, ATP5F1B, CD244, CD8A, CD8B, DERL1, HLA-E, LILRB1, LILRB2, PILRA, PILRB, TAPBP, TUBB, TUBB4B
